Torsemide Action Pathway
Mus musculus, PathWhiz, Enrichment Map gene sets

Identifier: PW000338
Note: members projected from human orthologs

Genes (27):
Atp1a1, Atp1a2, Atp1a3, Atp1b1, Atp1b2, Atp1b3, Clcnkb, Nr3c2, Scnn1a, Scnn1b, Scnn1g, Slc12a1, Slc12a3, Slc12a6, Slc14a2, Slc1a1, Slc22a2, Slc22a6, Slc38a4, Slc3a1, Slc3a2, Slc6a20a, Slc7a5, Slc7a6, Slc7a7,
Slc7a8, Slc7a9
